Organism: Homo sapiens
Source: ChEA3 tissue library, retina
Content: genes co-expressed with the factor in samples of this tissue

Co-expressed genes (300):
BBLN, DPP7, GPAA1, DGCR6L, ISOC2, GSTP1, TMEM191A, BAIAP2, BSG, LMF1, GDF1, ALG12, TMEM205, RHBDD3, GAMT, TMEM151A, CHID1, TPRN, NUDT14, HIGD2A, ERF, TSPAN10, SSNA1, SPNS1, DNAJC4,
FCGRT, NAGLU, ATP13A1, HACL2, CERS1, PAK4, GSX2, TOM1, SMIM1, TRAPPC6A, TEX264, PIP5K1C, SNTA1, CNPY3, PEX11G, HAND2, TM7SF2, RGS14, FBXW9, TMEM147, FGFRL1, TSC22D4, ZDHHC1, IGFALS, COPE,
SLC7A4, FAM234A, CYP27A1, SLC4A2, VPS18, PIK3R2, TMEM191B, LGALS3BP, CLDN3, CPZ, GPR137, PGAM2, ZMYND15, SCARB1, KLK11, TMEM141, ABCD1, CIC, CDKN1C, SHISA5, FIS1, PTDSS2, SSR4, LRRN2, WDR24,
RENBP, SFRP5, PSKH1, DOK7, G6PC3, COL9A3, TYR, PLD3, GPR143, PGLS, CD320, CCDC106, GLMP, GHDC, SLC35E4, SLC29A4, TMEM256, NUCB1, ST3GAL4, LRCOL1, ACY1, ASPG, ACOX2, SLC16A8, ASPSCR1,
CLPTM1, YIF1A, TREX1, ALG3, PDK2, TMEM219, SIL1, UNC13D, CBX3P7, TMEM139, GAS2L1P1, CYP2W1, LIPE, PLTP, MYG1, PLXNB3, PLCD1, PODNL1, MPND, XXBAC-BPG181B23.6, PRSS33, TMEM109, SPNS3, SLC45A2, EMC10,
CD276, ABCB9, ACP2, SCT, AGTRAP, AC007325.2, METRNL, CRB3, NECTIN2, CYB5D2, ABHD14B, TMEM115, AKR7A2, BAIAP2L2, SPATA20, KLHL22, DDX49, ADAD2, C17orf107, RFTN1, LARGE2, MRPS18A, SIRT2, COQ8B, XAB2,
SF3B5, NLRX1, RPRM, PAK6, HLA-U, TMEM255A, CUTA, MAN2B1, RILP, ANAPC2, ARAF, CYB561D2, SCAMP3, IL17RE, MPDU1, PGAP6, TNFRSF14, PTGDS, PRAP1, PDPN, TMEM129, SLC5A6, MYRF, TMEM51, AC004754.3,
SERPINF2, SLC19A1, ABHD4, B9D1, ENTPD8, DCPS, CHADL, NDUFA13, SCAMP4, SLC33A2, TRIM47, THOP1, UBXN6, TBC1D10B, TMEM125, ZFPL1, YIPF3, BMF, ALDH3B1, ZNF511-PRAP1, CST3, INPP5K, SPNS2, EPHX1, SERF2,
PTH, PIGS, VEGFB, ATRAID, RAPSN, AMIGO3, ALDH4A1, PLAC9, WFS1, KCNQ4, PMEL, LHFPL6, RDH5, CDH3, NCOR2, RP11-3K24.1, TXNDC11, LSR, SLC25A11, ABR, PTK2B, PRMT6, HSD17B14, DIPK1A, MFRP,
NHERF1, TMEM179B, PRDM16, SMPD1, EHD3, AC007325.4, FAAH, MUL1, SELENOW, YIPF2, UPK3A, MON1A, RUSF1, TMEM120A, GDPD5, FZD8, SEMA4A, NYX, NPC2, NFIX, TMEM184B, RPL37P15, TMEM161A, ITPKB, TMED1,
DEAF1, SCAP, ADRA2C, OCA2, WDR81, CACFD1, ARSA, CRISPLD1, ADAM15, AKT2, RPS28, AC093787.1, PPP1R14A, GSTK1, CYB5R2, VASN, ARMC8P1, BTC, C16orf86, BMP6, EEFSEC, FAM53B, CA9, PHPT1, ABCA2,
TCEA1P3, BIRC7, CCNO, GAA, ABHD14A, CLDN19, ITGB4, CA4, UROS, NSMCE1, DHRSX, GTF3A, DHCR7, PI4K2A, IFTAP, PEMT, FAM178B, DPM2, SYNGR2, TSPAN15, KATNA1, LDHAL6EP, MED16, ECHDC3, PPIB

Transcription factor: NPAS1 (neuronal PAS domain protein 1)
